Cordyceps militaris CM01: curated Gene Ontology annotations
Source: UniProt-GOA
Evidence codes: EXP inferred from experiment; ISS sequence or structural similarity

lipid droplet (cellular component, GO:0005811)
- cns2 (Metal-dependent phosphohydrolase cns2): located in, EXP PMID:29056419
- cns1 (Oxidoreductase cns1): located in, EXP PMID:29056419

membrane (cellular component, GO:0016020)
- GLS1 (1,3-beta-glucan synthase component): located in, EXP PMID:35816703

plasma membrane (cellular component, GO:0005886)
- GLS1: located in, ISS

1,3-beta-D-glucan synthase activity (molecular function, GO:0003843)
- GLS1: enables, EXP PMID:35816703
